# RNA polymerase III type 3 promoter sequence-specific DNA binding

Organism: Candida parapsilosis CDC317
Source: Gene Ontology annotations
Aspect: molecular function
Evidence codes: IEA electronic annotation

Binding to a sequence of DNA that is a part of a type 3 promoter that controls transcription by RNA polymerase III (Pol III). A type 3 Pol III promoter is composed of elements upstream of the transcription start site, including a TATA box. The human U6 snRNA gene has a type 3 promoter. Type 3 Pol III promoters have not been observed in S. cerevisiae.

Genes annotated directly (2):
- BRF1 (transcription factor TFIIIB subunit): enables, IEA
- TBP1 (TATA-binding protein): enables, IEA

Identifier: GO:0001006
Parent terms: is a RNA polymerase III cis-regulatory region sequence-specific DNA binding
